GO term: phosphatidic acid binding
Species: Xenopus laevis
Database: Gene Ontology annotations
Description: Binding to phosphatidic acid, any of a class of glycerol phosphate in which both the remaining hydroxyl groups of the glycerol moiety are esterified with fatty acids.
Identifier: GO:0070300
Synonyms: phosphatidate binding
Parent terms: is a phospholipid binding; is a anion binding
Aspect: molecular function
Evidence codes: ISS sequence or structural similarity

Genes annotated directly: enables, ISS (4):
nme3.L, nme3.S, pacsin2.S, uqcc3.L
